Acute myeloblastic leukemia type 5
Homo sapiens, Enrichr library Rare Diseases AutoRIF ARCHS4 Predictions

Set type: genes associated with a disease
Resource: https://amp.pharm.mssm.edu/geneshot/

Genes (200):
CMTR1, SYK, CCDC88B, NCF4, WDR81, OGFR, ARHGAP27, DOCK8, ADCY7, GNAI2, RASSF5, IL17RA, EFHD2, RAC2, MYO9B, ARHGEF18, RASGRP2, CLASRP, TRAPPC10, RNF166, APBB1IP, R3HDM4, TMC6, PRMT2IP, NFAM1,
MOB3A, STAT6, LGALS9, WAS, NCF1, NOD2, STAT5B, OSCAR, KDM2A, HCK, CD53, HDAC7, MAP3K3, TEP1, ATP2A3, MGAT1, MCL1, ZNF592, SF1, SASH3, C11orf21, ELL, FMNL1, NLRC5, PTPN6,
GRK6, IL6R, MYO1G, EHBP1L1, ARHGAP4, LSP1, LRCH4, MSN, HLA-B, PARVG, ANAPC2, SUN2, CHST11, CDC42SE1, ARHGEF2, CSF2RB, UPF1, LAPTM5, DENND4B, LCP2, PIK3AP1, RP11-488L18.4, PTK2B, ARAP1, ITGAX,
ABCA7, ZYX, PPP6R1, STX11, TGFB1, CYTH1, THEMIS2, ADGRE2, CORO1A, DCAF15, BCL3, UNC13D, NCF2, EML3, ARHGAP30, VSIR, INPP5D, CSK, PLEKHO2, UBA7, LCP1, EVI2B, ICAM3, AKNA, LILRB2,
PBX2, ARHGAP9, PIK3R5, PLCB2, HLA-E, HCLS1, IKZF1, DOCK2, CRTC2, HLA-A, PPP1R18, DENND3, RPS6KA1, CYTH4, AP5B1, VASP, SH3BP1, TRIM25, CFP, NFKB2, TLN1, AOAH, LILRB3, RAPGEF1, ADGRE5,
GRK2, FAM53B, RHOG, CTDSP1, ELF4, SIPA1, ARRB2, LYN, FGR, BTK, ADAM8, TNIP1, TAP1, STXBP2, NCF1B, SMAP2, ARHGEF1, NBEAL2, IRAK3, DNM2, TBC1D2B, ATG16L2, TTC7A, CYBA, PRKCD,
PPM1M, CTSS, GPSM3, PARP10, TLR2, NUP210, SBNO2, MAPKAPK2, RELT, APOBR, SPI1, ACTR2, NADK, IL4R, TMC8, UNC93B1, MAN2B1, RIN3, STAT5A, CSNK1G2, FBRS, WIPF1, ISY1-RAB43, NCKAP1L, GMIP,
KHNYN, TRAPPC14, MYO1F, SEPTIN9, RASAL3, TYK2, XPO6, TNFRSF1B, PIK3CD, TCIRG1, ZDHHC18, RAB35, KLF13, SHKBP1, STK40, TNFRSF14, GAK, IL10RA, ADAR, FERMT3, NRROS, ARHGAP45, DOK3, TLR8, MYD88
